# GO0060841 venous blood vessel development

Organism: Mus musculus
Source: miEAA, miRWalk GO mature

microRNAs (5):
- mmu-miR-124-3p
- mmu-miR-370-3p
- mmu-miR-375-3p
- mmu-miR-455-3p
- mmu-miR-503-5p
